microRNA set: GO0051272 positive regulation of cellular component movement
Species: Homo sapiens
Database: miEAA, miRWalk GO mature

microRNAs (91):
hsa-let-7b-5p, hsa-let-7c, hsa-let-7c-5p, hsa-let-7d-5p, hsa-miR-1-3p, hsa-miR-101-3p, hsa-miR-106a-5p, hsa-miR-106b-5p, hsa-miR-107, hsa-miR-10a-5p, hsa-miR-122-5p, hsa-miR-1229-3p, hsa-miR-124-3p, hsa-miR-125a-5p, hsa-miR-125b-5p, hsa-miR-126-3p, hsa-miR-127-3p, hsa-miR-128-3p, hsa-miR-132-3p, hsa-miR-133a-3p, hsa-miR-134-5p, hsa-miR-140-5p, hsa-miR-142-3p, hsa-miR-145-5p, hsa-miR-147a,
hsa-miR-150-5p, hsa-miR-155-5p, hsa-miR-15a-5p, hsa-miR-15b-5p, hsa-miR-16-5p, hsa-miR-17-5p, hsa-miR-182-5p, hsa-miR-185-5p, hsa-miR-193b-3p, hsa-miR-193b-5p, hsa-miR-195-5p, hsa-miR-200b-3p, hsa-miR-200c-3p, hsa-miR-204-5p, hsa-miR-205-5p, hsa-miR-208a-3p, hsa-miR-20a-5p, hsa-miR-20b-5p, hsa-miR-21-5p, hsa-miR-222-3p, hsa-miR-223-3p, hsa-miR-23a-3p, hsa-miR-23b-3p, hsa-miR-26a-5p, hsa-miR-296-3p,
hsa-miR-29b-3p, hsa-miR-29c-3p, hsa-miR-302d-3p, hsa-miR-30a-5p, hsa-miR-30b-5p, hsa-miR-30c-5p, hsa-miR-31-5p, hsa-miR-320a-3p, hsa-miR-324-3p, hsa-miR-324-5p, hsa-miR-330-3p, hsa-miR-335-5p, hsa-miR-339-5p, hsa-miR-34a-5p, hsa-miR-34b-3p, hsa-miR-34b-5p, hsa-miR-361-5p, hsa-miR-363-3p, hsa-miR-372-3p, hsa-miR-373-3p, hsa-miR-378a-3p, hsa-miR-378a-5p, hsa-miR-383-5p, hsa-miR-424-5p, hsa-miR-484,
hsa-miR-501-5p, hsa-miR-503-5p, hsa-miR-504-5p, hsa-miR-520g-3p, hsa-miR-520h, hsa-miR-615-3p, hsa-miR-652-3p, hsa-miR-744-5p, hsa-miR-769-5p, hsa-miR-9-5p, hsa-miR-92b-3p, hsa-miR-93-3p, hsa-miR-93-5p, hsa-miR-935, hsa-miR-96-5p, hsa-miR-98-5p
